# Brexpiprazole

Organism: Homo sapiens
Source: Enrichr library IDG Drug Targets 2022
Set type: protein targets of a drug or compound
Resource: https://drugcentral.org/

Genes (24):
- ADRA1A (adrenoceptor alpha 1A)
- ADRA1B (adrenoceptor alpha 1B)
- ADRA1D (adrenoceptor alpha 1D)
- ADRA2A (adrenoceptor alpha 2A)
- ADRA2B (adrenoceptor alpha 2B)
- ADRA2C (adrenoceptor alpha 2C)
- ADRB1 (adrenoceptor beta 1)
- ADRB2 (adrenoceptor beta 2)
- DRD1 (dopamine receptor D1)
- DRD2 (dopamine receptor D2)
- DRD3 (dopamine receptor D3)
- DRD4 (dopamine receptor D4)
- HRH1 (histamine receptor H1)
- HTR1A (5-hydroxytryptamine receptor 1A)
- HTR1B (5-hydroxytryptamine receptor 1B)
- HTR2A (5-hydroxytryptamine receptor 2A)
- HTR2B (5-hydroxytryptamine receptor 2B)
- HTR2C (5-hydroxytryptamine receptor 2C)
- HTR5A (5-hydroxytryptamine receptor 5A)
- HTR6 (5-hydroxytryptamine receptor 6)
- HTR7 (5-hydroxytryptamine receptor 7)
- SLC6A2 (solute carrier family 6 member 2)
- SLC6A3 (solute carrier family 6 member 3)
- SLC6A4 (solute carrier family 6 member 4)
